Organism: Mus musculus
Source: miEAA, miRTarBase mature

microRNAs (9):
- mmu-miR-758-3p
- mmu-miR-665-3p
- mmu-miR-706
- mmu-miR-451a
- mmu-miR-694
- mmu-miR-3089-5p
- mmu-miR-340-5p
- mmu-miR-1195
- mmu-miR-24-3p

microRNA set: Nucks1
